Set: capsomere
Species: Homo sapiens
Database: Harmonizome dataset COMPARTMENTS Text-mining Protein Localization Evidence Scores
Description: Any of the protein subunits that comprise the closed shell or coat (capsid) of certain viruses. (Gene Ontology, GO_0046727)
Set type: cellular component
Association: protein-cellular component associations from automated text-mining of biomedical literature
Measurement: association by text-mining

Genes (63):
- KPNA2 (karyopherin subunit alpha 2)
- KPNB1 (karyopherin subunit beta 1)
- FYRD1 (FYRN and FYRC domains INO80 complex interactor 1)
- ADH1A (alcohol dehydrogenase 1A (class I), alpha polypeptide)
- NPAT (nuclear protein, coactivator of histone transcription)
- NLE1 (notchless homolog 1)
- GYPE (glycophorin E (MNS blood group))
- SIM2 (SIM bHLH transcription factor 2)
- CLPP (caseinolytic mitochondrial matrix peptidase proteolytic subunit)
- GAS1 (growth arrest specific 1)
- MTSS1 (MTSS I-BAR domain containing 1)
- GAS2 (growth arrest specific 2)
- ZFYVE1 (zinc finger FYVE-type containing 1)
- TICAM2 (TIR domain containing adaptor molecule 2)
- ADH1B (alcohol dehydrogenase 1B (class I), beta polypeptide)
- BRD3 (bromodomain containing 3)
- PSCA (prostate stem cell antigen)
- HNRNPA1 (heterogeneous nuclear ribonucleoprotein A1)
- ACKR1 (atypical chemokine receptor 1 (Duffy blood group))
- MT2A (metallothionein 2A)
- FGB (fibrinogen beta chain)
- CD46 (CD46 molecule)
- SDC2 (syndecan 2)
- FGA (fibrinogen alpha chain)
- GP5 (glycoprotein V platelet)
- TFF3 (trefoil factor 3)
- CHMP2A (charged multivesicular body protein 2A)
- CCL21 (C-C motif chemokine ligand 21)
- PPIB (peptidylprolyl isomerase B)
- TNFRSF14 (TNF receptor superfamily member 14)
- ACAA1 (acetyl-CoA acyltransferase 1)
- GZMM (granzyme M)
- F11R (F11 receptor)
- F10 (coagulation factor X)
- TLR4 (toll like receptor 4)
- S100A10 (S100 calcium binding protein A10)
- PPEF1 (protein phosphatase with EF-hand domain 1)
- HTRA1 (HtrA serine peptidase 1)
- PDGFB (platelet derived growth factor subunit B)
- SP6 (Sp6 transcription factor)
- LGALS7 (galectin 7)
- ITGB7 (integrin subunit beta 7)
- ITGB8 (integrin subunit beta 8)
- ITGB6 (integrin subunit beta 6)
- ABL1 (ABL proto-oncogene 1, non-receptor tyrosine kinase)
- GP6 (glycoprotein VI platelet)
- GSTM1 (glutathione S-transferase mu 1)
- CXCL9 (C-X-C motif chemokine ligand 9)
- CD79A (CD79a molecule)
- TF (transferrin)
- CFTR (CF transmembrane conductance regulator)
- ITGB4 (integrin subunit beta 4)
- ITGB2 (integrin subunit beta 2)
- CTLA4 (cytotoxic T-lymphocyte associated protein 4)
- GSTA3 (glutathione S-transferase alpha 3)
- GSTA4 (glutathione S-transferase alpha 4)
- GSTA2 (glutathione S-transferase alpha 2)
- GSTA1 (glutathione S-transferase alpha 1)
- OGT (O-linked N-acetylglucosamine (GlcNAc) transferase)
- EEF1A1 (eukaryotic translation elongation factor 1 alpha 1)
- LAP3 (leucine aminopeptidase 3)
- HSPD1 (heat shock protein family D (Hsp60) member 1)
- PROCR (protein C receptor)
